Alphapapillomavirus 4 early protein E2 (gene: E2)
Homo sapiens, Enrichr library Virus-Host PPI P-HIPSTer 2020

Set type: human proteins that interact, or are predicted to interact, with a virus or viral protein
Resource: http://phipster.org/

Genes (131):
- ACYP1 (acylphosphatase 1)
- APP (amyloid beta precursor protein)
- ARHGEF4 (Rho guanine nucleotide exchange factor 4)
- ATM (ATM serine/threonine kinase)
- ATXN3 (ataxin 3)
- B2M (beta-2-microglobulin)
- BAG3 (BAG cochaperone 3)
- BRCA1 (BRCA1 DNA repair associated)
- BRD4 (bromodomain containing 4)
- BRDT (bromodomain testis associated)
- CD8A (CD8 subunit alpha)
- CDK2 (cyclin dependent kinase 2)
- CELF1 (CUGBP Elav-like family member 1)
- CELF2 (CUGBP Elav-like family member 2)
- CELF6 (CUGBP Elav-like family member 6)
- CIRBP (cold inducible RNA binding protein)
- CSNK2A1 (casein kinase 2 alpha 1)
- CTNNB1 (catenin beta 1)
- DAZAP1 (DAZ associated protein 1)
- DYNLL1 (dynein light chain LC8-type 1)
- EEF1B2 (eukaryotic translation elongation factor 1 beta 2)
- EEF1D (eukaryotic translation elongation factor 1 delta)
- EEF1G (eukaryotic translation elongation factor 1 gamma)
- EGFR (epidermal growth factor receptor)
- EIF3G (eukaryotic translation initiation factor 3 subunit G)
- EIF4B (eukaryotic translation initiation factor 4B)
- ELAVL1 (ELAV like RNA binding protein 1)
- EP300 (EP300 lysine acetyltransferase)
- EPS15 (epidermal growth factor receptor pathway substrate 15)
- ESR1 (estrogen receptor 1)
- EWSR1 (EWS RNA binding protein 1)
- EZR (ezrin)
- FN1 (fibronectin 1)
- FUBP1 (far upstream element binding protein 1)
- GRB2 (growth factor receptor bound protein 2)
- GSK3B (glycogen synthase kinase 3 beta)
- HDLBP (high density lipoprotein binding protein)
- HGS (hepatocyte growth factor-regulated tyrosine kinase substrate)
- HNRNPA0 (heterogeneous nuclear ribonucleoprotein A0)
- HNRNPA1 (heterogeneous nuclear ribonucleoprotein A1)
- HNRNPA2B1 (heterogeneous nuclear ribonucleoprotein A2/B1)
- HNRNPA3 (heterogeneous nuclear ribonucleoprotein A3)
- HNRNPC (heterogeneous nuclear ribonucleoprotein C)
- HNRNPH2 (heterogeneous nuclear ribonucleoprotein H2)
- HNRNPR (heterogeneous nuclear ribonucleoprotein R)
- HSP90AA1 (heat shock protein 90 alpha family class A member 1)
- HSPA5 (heat shock protein family A (Hsp70) member 5)
- ITGA4 (integrin subunit alpha 4)
- LARP7 (La ribonucleoprotein 7, transcriptional regulator)
- LILRB1 (leukocyte immunoglobulin like receptor B1)
- LILRB2 (leukocyte immunoglobulin like receptor B2)
- LRRK2 (leucine rich repeat kinase 2)
- MAP3K1 (mitogen-activated protein kinase kinase kinase 1)
- MSN (moesin)
- MYH9 (myosin heavy chain 9)
- NCBP1 (nuclear cap binding protein subunit 1)
- NOL8 (nucleolar protein 8)
- NPM1 (nucleophosmin 1)
- NTRK1 (neurotrophic receptor tyrosine kinase 1)
- NUCLEOLIN (nucleolin multifunctional protein)
- PABPC1 (poly(A) binding protein cytoplasmic 1)
- PABPC4 (poly(A) binding protein cytoplasmic 4)
- PABPN1 (poly(A) binding protein nuclear 1)
- PFAS (phosphoribosylformylglycinamidine synthase)
- PRKAB2 (protein kinase AMP-activated non-catalytic subunit beta 2)
- PSMD4 (proteasome 26S subunit ubiquitin receptor, non-ATPase 4)
- PSPC1 (paraspeckle component 1)
- PTBP1 (polypyrimidine tract binding protein 1)
- PTBP2 (polypyrimidine tract binding protein 2)
- PUF60 (poly(U) binding splicing factor 60)
- RAD23B (RAD23 nucleotide excision repair protein B)
- RAVER1 (ribonucleoprotein, PTB binding 1)
- RBM10 (RNA binding motif protein 10)
- RBM12 (RNA binding motif protein 12)
- RBM20 (RNA binding motif protein 20)
- RBM25 (RNA binding motif protein 25)
- RBM4 (RNA binding motif protein 4)
- RBM42 (RNA binding motif protein 42)
- RBM8A (RNA binding motif protein 8A)
- RBMS1 (RNA binding motif single stranded interacting protein 1)
- RBMY1A1 (RNA binding motif protein Y-linked family 1 member A1)
- RBMY1E (RNA binding motif protein Y-linked family 1 member E)
- RCAN1 (regulator of calcineurin 1)
- RPL24 (ribosomal protein L24)
- RPS20 (ribosomal protein S20)
- SAFB (scaffold attachment factor B)
- SART3 (spliceosome associated factor 3, U4/U6 recycling protein)
- SBDS (SBDS ribosome maturation factor)
- SF3B6 (splicing factor 3b subunit 6)
- SFN (stratifin)
- SFPQ (splicing factor proline and glutamine rich)
- SIRT1 (sirtuin 1)
- SNRPB2 (small nuclear ribonucleoprotein polypeptide B2)
- SPEN (spen family transcriptional repressor)
- SQSTM1 (sequestosome 1)
- SRC (SRC proto-oncogene, non-receptor tyrosine kinase)
- SREK1 (splicing regulatory glutamic acid and lysine rich protein 1)
- SRSF1 (serine and arginine rich splicing factor 1)
- SRSF10 (serine and arginine rich splicing factor 10)
- SRSF2 (serine and arginine rich splicing factor 2)
- SRSF3 (serine and arginine rich splicing factor 3)
- SRSF5 (serine and arginine rich splicing factor 5)
- SRSF9 (serine and arginine rich splicing factor 9)
- STAT1 (signal transducer and activator of transcription 1)
- STAT3 (signal transducer and activator of transcription 3)
- SUMO2 (small ubiquitin like modifier 2)
- SUPT5H (SPT5 homolog, DSIF elongation factor subunit)
- SYNCRIP (synaptotagmin binding cytoplasmic RNA interacting protein)
- SYVN1 (synoviolin 1)
- TARS1 (threonyl-tRNA synthetase 1)
- TIAL1 (TIA1 cytotoxic granule associated RNA binding protein like 1)
- TP53 (tumor protein p53)
- TRIB3 (tribbles pseudokinase 3)
- TRIM28 (tripartite motif containing 28)
- TRMT2A (tRNA methyltransferase 2A)
- TRMT6 (tRNA methyltransferase 6 non-catalytic subunit)
- TTN (titin)
- U2AF2 (U2 small nuclear RNA auxiliary factor 2)
- U2SURP (U2 snRNP associated SURP domain containing)
- UBD (ubiquitin like modifier D)
- UIMC1 (ubiquitin interaction motif containing 1)
- UPF3B (UPF3B regulator of nonsense mediated mRNA decay)
- USP5 (ubiquitin specific peptidase 5)
- VARS1 (valyl-tRNA synthetase 1)
- VCAM1 (vascular cell adhesion molecule 1)
- YWHAB (tyrosine 3-monooxygenase/tryptophan 5-monooxygenase activation protein beta)
- YWHAE (tyrosine 3-monooxygenase/tryptophan 5-monooxygenase activation protein epsilon)
- YWHAG (tyrosine 3-monooxygenase/tryptophan 5-monooxygenase activation protein gamma)
- YWHAH (tyrosine 3-monooxygenase/tryptophan 5-monooxygenase activation protein eta)
- YWHAQ (tyrosine 3-monooxygenase/tryptophan 5-monooxygenase activation protein theta)
- YWHAZ (tyrosine 3-monooxygenase/tryptophan 5-monooxygenase activation protein zeta)
